# ZNF596 (zinc finger protein 596)

Organism: Homo sapiens
Source: ChEA3 tissue library, fibroblast
Content: genes co-expressed with the factor in samples of this tissue

Co-expressed genes (300):
RPS3AP2, MZT1P2, PTEN, AKR1C6P, RP3-435K13.1, MTPAP, CSNK1A1, UPK1A, CAPZA1, RP11-344N17.12, PPP1CB, LCLAT1, PSMD10P3, CRYBA1, MEIS1, TRA2A, HNRNPMP2, MOV10L1, HYAL4, H1-7, TOR1AIP2, DNAJC3, TBL1XR1, RWDD2B, RPIAP1,
RP11-119F7.3, PRSS40A, HMGB4, TBC1D24, RP11-362F19.2, CLEC5A, WDR93, LSM12, C6orf62, PEX3, FTL, RP11-111F16.2, DTWD1, TLK1, RAP2B, RP11-307A17.2, KRT8P24, CAPN14, NLRP12, DPYSL2, RP11-820K3.4, CAPS2, GRK7, PRXL2C, CNBD2,
TOM1L1, RP11-583F2.1, NR1I3, C2orf81, MTND5P30, IKZF3, RP3-369A17.2, IFT20, GLTP, MZB1, SRSF6, MED11, CEACAM22P, PAFAH1B2, RP11-644F5.10, TSPYL1, TCF23, CH17-472G23.2, NYAP2, FAM204A, ZNF568, SPCS2P4, KRT8P17, AP002962.1, DCUN1D4,
CCL22, PRR19, PDS5B, DOCK5, SFTPB, PCDHGA8, RP11-572P18.1, SEC22B, AGXT, BNC2, RP4-736I12.1, RBMS3, RPL26P31, BICC1, RPL9P32, VWA5B1, FUT6, GYPA, ACER1, RP11-153M7.3, TMEM105, AK9, RP11-288E14.2, AEBP2, RP1-161C16.1,
CYP4V2, LSP1P3, ARF6, PTPN7, AC145212.1, PDE6A, ZNF169, SKP1, RP11-613H2.2, RP11-330C7.3, IFT25, MIER1, EYA3, TMEM41B, MYCBPAP, EIF1AY, RGS13, TSC22D2, AC156455.2, RP11-144C15.1, DMBT1L1, SLC25A34, RSPH10B, GABRG3, CR1,
CHP1, RPS6KL1, EYS, IFITM2, RPL6P9, PCED1CP, INHBC, LYL1, DGKB, PRPF39, PIGP, IYD, CTTN, C19orf38, KIR3DX1, RP5-1065J22.4, RP11-589B3.7, RP11-267M23.7, NDUFV2P1, RBM17P3, HRH4, HSH2D, AXL, PINLYP, EIF4EP1,
EDEM1, RDH16, MARCKS, TAPBP, RNF183, PRRG4, NACA3P, CYP2B7P, TXLNA, SLC25A5P1, RP11-98D18.7, LILRB5, ZNG1A, DGLUCY, SLC13A5, DHRS1, NOS2P3, SLC22A11, PSME2P2, HTN1, GGT6, OR4A14P, MAPK1IP1L, RP11-466F5.6, SLC22A25,
DPYD, THUMPD1, PAICSP6, BRDT, SMIM8, ERGIC2, STMND1, ATP6V0D2, ATP1A4, ATP1B4, LRRC28, MEFV, CYP17A1, SIDT1, CRBN, ACTR10, RPL7P12, GLIPR1L2, SAR1A, AMZ2P1, RASSF6, KRABD4, MDS2, CD300LG, ATP5PB,
NBEAP1, SLC7A9, CLEC4C, CDIPTOSP, CFAP107, ZNF280D, TRAPPC2, EIF4E, SLFN12L, FRG1HP, FNIP1, TRAPPC3L, C1orf167, SLC14A2, TPK1, AL121578.5, RPS3P1, SEC14L4, ANKRD45, TNFRSF9, PSMD9, TRIM58, TPH2, ARHGDIG, SPATA6L,
PAN3, CTD-2547L16.3, SERPINA10, TVP23C, TMEM52B, RP4-635E18.9, SNX29P2, RP11-762B21.5, HAAO, RP11-606M12.1, DMC1, BNIP2, C4BPB, THRAP3, ZNF286A, XRRA1, RSPH10B2, COX18, HTRA4, NUDCD2, MDM4, SLC51A, HYDIN2, RP5-1000K24.2, DNAAF1,
SGSM1, ST18, RP11-85G20.2, MORF4L1, GP6, RP1L1, YWHAQP5, CTCFL, SRPRB, IFT38, IQCC, CLLU1, SLIRP-OT1, ALDH6A1, PCDHA4, PTGR3, HSCB, RP11-462B18.3, PSPN, ETF1P2, SLC68A2P, FAM227A, ARID5B, FCAR, IL15,
RP11-64K7.1, CTB-134H23.3, APOOL, CIROZ, CFAP70, EEF1GP1, USE1, CFAP69, TRPM6, HBP1, FAM186A, AK3P3, SYCP1, ZNF321P, SAR1B, CAGE1, TERB1, SWSAP1, KRTAP5-7, ZNF366, MROH9, RP11-611O2.3, PLA2G2D, PSG10P, ZNF793
